Organism: Danio rerio
Source: Gene Ontology annotations
Aspect: biological process
Evidence codes: ISS sequence or structural similarity

Genes annotated directly (1):
- nudt18 (nudix (nucleoside diphosphate linked moiety X)-type motif 18): involved in, ISS

GO term: GDP catabolic process
The chemical reactions and pathways resulting in the breakdown of GDP, guanosine 5'-diphosphate.
Identifier: GO:0046712
Synonyms: GDP breakdown; GDP catabolism; GDP degradation
Parent terms: is a purine ribonucleotide catabolic process; is a purine ribonucleoside diphosphate catabolic process; is a GDP metabolic process
